Organism: Homo sapiens
Source: miEAA, miRPathDB GO Biological process mature

microRNAs (4):
hsa-miR-126-3p, hsa-miR-29a-3p, hsa-miR-3201, hsa-miR-4791

microRNA set: oocyte differentiation
